Onecut1 (one cut domain, family member 1)
Mus musculus, DoRothEA

Confidence scale: A (highest, curated) to E (lowest, predicted from motifs or co-expression)

Confidence C, positive mode of regulation (53):
Unc13c, Arid5b, Bltp1, Eif3e, Tenm4, Sox2, Dyrk1a, Cped1, Mitf, Mylk, Rapgef6, Akap7, Chst9, Csmd3, Itsn1, Robo1, Arap2, Macf1, Aldh1a1, Nrxn1, Pde4b, Ubr3, Esr1, Rapgef4, Hmcn1,
Tmco5a, Arpp21, Rapgef5, Iqgap2, Ikzf2, Aldh1a7, Diaph3, Cacna2d1, Ccdc178, Unc5d, Bnc2, Ak4, Olfm3, Spidr, Syne2, Grip1, Cadm1, Etl4, Hnf4g, Exoc4, Wwc2, Sox5, Bbx, Acss3, Ank3,
Mlip, Plekha5, Eif4g3
